Gene set: PMC3010226__F2
Species: Homo sapiens
Database: Harmonizome dataset PFOCR Pathway Figure Associations 2024
Description: Cellular and molecular scheme for an adaptive immune axis leading to acute lung disease after viral infection (Pathway Figure Optical Character Recognition, )
Study: PMC3010226
Link: https://pfocr.wikipathways.org/figures/PMC3010226__F2.html
Set type: pathway
Association: protein-pathway associations extracted from figures in published literature
Measurement: association by literature curation

Genes (9):
CCL19, AHR, CCR5, CCR10, FCER1A, CD4, TH, CCR7, PDC
